# positive regulation of transcription by RNA polymerase III

Organism: Drosophila melanogaster
Source: Gene Ontology annotations
Aspect: biological process
Evidence codes: IBA biological aspect of ancestor; IDA direct assay; IMP mutant phenotype; IPI physical interaction

Any process that activates or increases the frequency, rate or extent of transcription mediated by RNA polymerase III.

Genes annotated directly (5):
- Polr3A (RNA polymerase III subunit A): involved in, IMP PMID:29186112
- mTor (mechanistic Target of rapamycin): involved in, IMP PMID:29186112
- nclb (no child left behind): involved in, IDA (positively regulates tRNA transcription) PMID:29065309
- Myc (Myc): involved in, IDA PMID:19165923; IPI with Brf PMID:19165923
- Bdp1 (B double prime 1): involved in, IBA

Identifier: GO:0045945
Synonyms: positive regulation of transcription from Pol III promoter; positive regulation of transcription from RNA polymerase III promoter; up regulation of transcription from RNA polymerase III promoter; up-regulation of transcription from RNA polymerase III promoter; upregulation of transcription from RNA polymerase III promoter
Parent terms: is a regulation of transcription by RNA polymerase III; is a positive regulation of DNA-templated transcription
Regulates: positively regulates transcription by RNA polymerase III
